BECN1 (Homo sapiens): relations recorded in MSigDB transcription factor motif sets

BECN1 has its expression controlled by E4F1; ELK1; ZIC2; ZIC3.